Signature: Ovarian_LePage08_34genes
Species: Homo sapiens
Database: GeneSigDB
Description: Figure 1. 34 probe sets identified differential expression between 17 serous tumors that were obtained from 10 patients showing early disease progression (within 18 months after surgery) and 7 patients who showed no disease progression in the 2 years foll List extracted manually from figure 1.
Tissue: Ovarian
Study organism: Human
Platform: affy_HuGeneFL
Source paper: PMID 18398031, Fig11

Genes (27):
ALDH7A1, BTN3A2, C1S, CD83, COQ8A, EMP3, FUCA1, GCLC, GOT1, HLA-A, HLA-B, HLA-DQA1, HLA-F, HMGCL, HNRNPC, HNRNPH2, LGMN, MMP7, NEU1, NONO, PRKAR1B, PTP4A2, RP11-48B14.2, RXRB, SSX3,
STAT1, TAF9
